# GOBP_NK_T_CELL_ACTIVATION

Organism: Homo sapiens
Source: MSigDB 2026.2.Hs, GO biological process

NK T cell activation

Members (23):
BAG6, CD300A, CD44, CLEC2A, CLEC2B, CLEC2D, ELF4, HSPH1, IL12A, IL12B, IL12RB1, IL12RB2, IL18, IL23A, IL23R, KLRF1, LCK, LGALS3, LGALS9, NCR3, NCR3LG1, RASAL3, ZBTB7B

Exact source: GO:0051132
